# positive regulation of transcription elongation by RNA polymerase I

Organism: Aspergillus nidulans FGSC A4
Source: Gene Ontology annotations
Aspect: biological process
Evidence codes: IEA electronic annotation

Any process that activates or increases the frequency, rate or extent of transcription elongation from RNA polymerase I promoter.

Genes annotated directly (1):
- spt4 (transcription elongation factor SPT4): involved in, IEA

Identifier: GO:2001209
Synonyms: positive regulation of RNA elongation from Pol I promoter; positive regulation of transcription elongation from RNA polymerase I promoter
Parent terms: is a positive regulation of DNA-templated transcription, elongation; is a positive regulation of transcription by RNA polymerase I; is a regulation of transcription elongation by RNA polymerase I
Regulates: positively regulates transcription elongation by RNA polymerase I
